Set: clk3
Organism: Homo sapiens
Source: Harmonizome dataset GeneRIF Biological Term Annotations
Set type: biological term
Association: gene-biological term associations from literature-supported statements describing functions of genes
Measurement: association by literature curation
CDC-like kinase 3. This gene encodes a protein belonging to the serine/threonine type protein kinase family. This protein is a nuclear dual-specificity kinase that regulates the intranuclear distribution of the serine/arginine-rich (SR) family of splicing factors. Two transcript variants encoding different isoforms have been found for this gene. Related pseudogenes are located on chromosomes 1 and 9. [provided by RefSeq, Jul 2008] (NCBI Entrez Gene Database, 1198)

Genes (5):
SEPTIN7, CDC7, CDK9, CDC20, CLK3
